Melanoma A-375 BTO:0002806 4hrs 50cm 400to1200
Homo sapiens, Enrichr library ProteomicsDB 2020

Set type: proteins with high abundance in a cell line or tissue by mass spectrometry
Resource: https://www.proteomicsdb.org/

Genes (201):
ACP6 ACTG1 ACY1 ADAT1 AHDC1 AK1 AKT1S1 AKT3 ALDH1A3 AMACR AMOTL1 AP5B1 ARHGAP39 ASB9 ATP5MF BANF1 BARD1 BCAS3 BCL9 BCOR BLTP3A C1QBP C5orf24 CA5B CADM4
CAPS CASZ1 CBFA2T2 CBX8 CDC37 CDC42EP3 CDK2AP1 CFL1 CLK3 COASY COL4A2 CRCP CSPG4 CSPP1 DDX59 DERL2 DHPS DHRS3 DNAJC6 DPYSL5 EIF3G EIF4EBP1 EIF5A EPC1 ERCC1
ERO1B ESRRA EVI5 EXTL2 FAAP100 FAM114A1 FBXO11 FCER1G FKBP10 FMNL3 FOXJ3 FRMD6 GEMIN7 GNAO1 GNE GNG12 GSN GTF2IRD1 HDGF HMGA1 HPCAL1 HSBP1 IFT172 IL13RA2 IMPDH2
INPP5F IRS2 ITGB8 KCNN4 KDM6A KHDRBS1 KIF3C LARP6 LATS1 LMTK2 LOXL4 LRRK1 LYPLA2 LYST MAGEA4 MANSC1 MAPKAP1 MELTF MOCOS MPI MT-ND1 MTAP MYG1 MZT2B NAB2
NAF1 NAXE NDEL1 NES NFIX NHSL1 NOL3 NUBP2 NUCKS1 NUP62 OSBPL10 P3H3 PAFAH1B2 PDLIM3 PFDN5 PHB1 PHC2 PHF12 PHF21A PHLDB1 PICALM PIGG PLIN2 PLOD3 PLXNA2
POLI POLR1H POLR3G POMK PPFIBP1 PPP1R35 PRAF2 PRDM10 PRKCSH PSAP PYGB QDPR R3HDM4 REST RGL2 RPL10 RPLP0 RPLP1 RPLP2 RPP25 RPS12 RPS15 RUVBL1 S100A1 S100A13
SDF2 SEC61G SENP6 SH3BGRL3 SHROOM3 SIK2 SLC26A2 SLC30A6 SLC4A7 SLC5A3 SLC7A6 SNX14 SOD3 SOX10 SPICE1 SPRY4 SREBF2 SSH1 STARD13 STOML2 STRA6 STX16 SYNM TBL1X TBX3
TCEAL1 THEM4 TNRC18 TNRC6C TOMM22 TOR1AIP2 TPCN1 TPP1 TRERF1 TTC21B TUBB3 TUBB6 UBE2N UBQLN1 UBQLN4 UBXN6 UQCRFS1 USP40 VAT1L VCP WASL WNK4 WWTR1 YIPF2 ZBTB2
ZEB1
